# 20081105-ST-2

Organism: Homo sapiens
Source: Harmonizome dataset GeneSigDB Published Gene Signatures
Set type: PubMedID
Association: gene-PubMedID associations by PubMedID of publication reporting gene signature
Measurement: association by data aggregation

Genes (2398):
GPHN, POPDC3, UGP2, CORO1B, SLC2A10, NTAN1, REPIN1, FEN1, BMP4, TMEM116, FAM110B, ARSL, MFHAS1, TPM2, LLGL2, RAPGEF6, SUV39H1, AURKA, SH3GL1, IGFBP2, DCBLD2, DESI2, ASAP1, TRIP12, KCNAB1,
ECHDC1, NEXN, COL1A1, ZFP36L1, CCNL2, NOAZFP, NGEF, PDSS1, ACKR3, XRCC6, UBQLN4, CAND2, AIF1L, SLC40A1, CAST, AURKB, ASPH, ODAD2, NIPSNAP3A, GAS6, YIPF6, IL10RB, NRARP, RAB27B, HECA,
PGAM1, TRIM5, CNFN, NAP1L3, TRAPPC6A, AFP, BANF1, AVEN, BARD1, RDM1, NABP2, PTPRF, DECR2, BEX4, UGT2B7, IFI27L2, DECR1, GBE1, GLT8D1, THRA, RFC3, HLA-F, RECQL, EEF2K, NOMO3,
PDGFRA, ELF3, IGF2BP3, RAB31, ALG5, ALG10B, CDK14, TVP23B, GPR19, FEZ1, GKN1, COA1, GMCL1, KAZALD1, TRIM33, RAMAC, TTC32, ZEB2, GBP1, FXYD2, MAF, ARMC7, MAP3K14, DLGAP5, CNKSR3,
ASB13, BAMBI, FLNC, CCDC9B, GET4, HDHD2, SLC44A3, CYC1, CLDN16, C1orf116, RALA, SSR3, C1GALT1, THOP1, RPS6KA5, SEMA6A, CAPN12, ZBTB10, PELI2, SLC34A2, ADGRF5, S1PR1, TFAP2A, ARSI, PXDN,
ETS1, ATP5F1D, MYO1B, RASD2, GDF15, ATAD2, GET1, PRRG2, PAX6, RMP64, ATP6V0A2, HAND1, CYB561, UGT1A6, C1R, GPR160, SIK3, GPR176, RBMS3, WIPF1, OLFM1, C11orf71, HHIP, ZNF74, RABGEF1,
DIPK2A, SERINC3, EXTL2, CEP95, CCNE1, ZNF430, PHACTR4, GTSE1, RABL2A, RAB3IP, EZH2, SCIN, HAPLN3, OGDHL, TCEAL7, CCNB2, ZNF669, ANXA8, SSC5D, MPC1, LOX, CFH, TRIM28, LGALS8, YBEY,
LYL1, PDLIM5, CASP6, SULT1A1, MEST, S100PBP, RNPS1, RPN2, NEK7, SH3GLB1, MED25, LAMA4, PCBD1, FYTTD1, CNOT11, CNOT10, MTHFD2, LMNB1, ZDHHC7, SERPING1, RFTN1, IFIT3, ACSL4, SLC38A2, SPDL1,
BST1, CRCP, CCNH, SFRP4, CYP1B1, MYH9, CEMIP, SETBP1, KIAA1549L, ASF1B, SNX25, HOXD1, KLHL5, H1-10, FZD3, DAAM1, SBDS, SLC16A3, CDC42, SPATA2, POLE2, WNT7B, CBS, DNM2, PSRC1,
RHEX, ARMCX3, APH1B, GOT1, FBLN1, WTAP, EEIG2, HSPB7, C5orf34, MAP3K7, PHLDB2, C1QTNF1, CERS6, AMPD3, PHACTR1, NRM, SOCS3, C1QTNF5, TTK, CCNQ, PILRB, CPT2, SEMA4A, TRANK1, ZNF83,
HRK, CDC42EP2, AFAP1, RIOX1, TRAPPC11, EDC3, HLTF, GLS, IL1R1, ADPRHL1, ABCC4, HASPIN, LRRC32, MRC2, FASTKD4, HEBP2, CEBPG, PTPN2, CSNK2A2, ARPP19, CDK2, LY96, CDC25C, CCDC86, NLRP8,
TAF9, C19orf48P, TMEM177, RPA3, TMEM200A, SH3PXD2B, NOA1, RCAN1, MGLL, EHD2, RPUSD3, GBGT1, HMGCR, NHERF1, STOX1, BID, ARHGAP18, HLA-DMB, SFN, ADA, WWC1, MFAP2, EMX2, SALL2, TSPAN3,
RAPGEF3, TUBA1A, SMARCC2, APOA1, PPP2R1B, TSPAN33, PDXK, CD2BP2, FUT8, ITGB5, CDC45, HOOK1, STOML2, NR3C1, TMEM154, RNF19B, FCRLB, RBBP8, THOC3, SEC24D, BIN1, SERBP1, GLRX2, FOXRED2, MCTS1,
ZBTB7C, BNIP3, ACVR1, IPO4, CASP4, DUSP6, DCAF12L1, TK1, NAB1, TES, IRX3, ZNF334, EPCAM, PERP, ANXA2P3, SEL1L2, MOSPD1, JPH1, TOR4A, PPP1R9A, SHMT2, HOXC4, NUP93, LRRC41, ITSN1,
CMTM4, MCUR1, MARCHF3, LAMP2, NAA38, TBC1D31, TOP2A, PRODH, TEDC2, C1GALT1C1, ARMH4, DCAF7, PITPNM1, LRRC26, DCAF6, COL22A1, CSF2RA, SLC4A4, TGFB1I1, FA2H, ITGA1, RGS4, DEPP1, RMI2, PPP1R12A,
EIF5A2, ARMCX6, NUAK1, SMOX, DKC1, NOP53, SYTL2, CALB2, AMY1C, WRAP73, CEP85, GTF3C5, FBXO5, PRG2, NOLC1, STON1, IFT52, GAS2L3, DNAJC22, SLC39A8, CLDN11, SERPINE1, RPLP0, RHBDF2, KIF20A,
TSPAN15, CLIP2, PJA2, TSPAN12, PTHLH, FYN, CNOT1, CKAP2L, SLC2A5, MPLKIP, KCNC4, CDK6, ZNF695, DHRS1, ZNF682, DMAC2, MAN2B2, TVP23C, COL3A1, CARS2, NRG4, UCKL1, CBFA2T2, MPC2, MRPS27,
LIG1, LACTB, SLC4A11, TSPAN9, MMP16, EHF, CHKA, PDCD2, SMAD9, ZXDC, CYTH3, DNAAF3, RPL23, ROBO1, STAR, SPRR2F, DDIAS, SPTLC1, KLF9, WLS, SNCAIP, BUD23, MYO19, DHX9, SACM1L,
NFIA, SCNN1A, MBD6, PRPF4, HS2ST1, SNORD25, C1orf35, MVP, HSPA9, TM4SF18, KCTD16, RTN3, DCLK1, SARM1, SERPINB8, PNKP, ATF1, OXTR, RBX1, MRPS31, CXCL14, DMAC2L, MTPN, TMT1B, SLCO3A1,
ADAMTS1, SPCS3, DNALI1, RCOR2, EVA1C, TNNC1, ZWINT, CTSB, ROR2, JAG2, ANKRD13A, OCEL1, CAVIN1, SPRED1, IQSEC1, NCAPD2, PPTC7, MRPS26, WDFY1, SPRYD3, TLCD4, BCO1, TXNDC15, C6orf52, ANTXR2,
SVEP1, MXD4, C18orf54, UHRF1, TECR, COL4A5, PDP1, FHDC1, BMPR2, ISCA1, VPS50, AZI2, AKR1C3, COQ2, DENND4A, DPM3, CCN2, MYO9A, QPRT, HACD1, RBMX, MMP23A, HEXIM2, SFT2D3, TMEM151A,
NBPF3, PODXL2, LAMB2, CA12, POLE, ANXA2R, TNFRSF8, RARRES2, LIN7C, CSPP1, TGM2, GCSH, SRSF11, TPK1, FKBP3, RPL8, KRT7, DYRK3, SNORA10, EFNB2, SELP, KNTC1, HCG4, PROCR, PLSCR4,
LIG3, FAM135A, SRI, GALC, B2M, PRSS23, PAFAH1B3, EMILIN1, MXD3, COX7A1, RNH1, HBD, ARHGEF39, XRN2, GUCY1B1, MRPL52, PAPSS1, PAOX, TTC39C, UBR7, KLF10, AMER1, SLC22A23, MEIS1, PPP2CB,
PLA2G4A, PIK3IP1, TNFRSF10B, FLNB, XAF1, SNRNP25, MTFR1, SEC14L2, MAX, VWA8, CLCF1, TLR4, SLX9, SH3BGRL3, MMP14, GSDMB, RHOC, FRMD4A, ZNF581, GRIA3, TIPE3, UQCRH, TSPAN32, POLM, SNRPA1,
ST3GAL5, MARCHF6, ABCA1, STX11, ZCCHC9, TULP3, DUS3L, RPS26, SAMD9L, SCARF2, CD46, PKD2, CDH4, TFDP2, REC8, CSMD3, PLEKHG2, NKX3-1, ZHX1, SERPINB2, SLC16A2, WNT2B, SBSPON, CKLF, NR2F6,
ARRDC4, TCP1, SRPX, SCYL1, DYNLT3, CCDC198, ADGRF1, ADM5, ACSM3, NECAB3, TSEN54, GLIPR1, DDX17, ATIC, IFI16, ITGB2, SCN1B, PICALM, HAUS7, CD248, HERC4, STX2, SPARC, KIF4A, MICAL2,
GHR, GGT1, PTGS2, FAM217B, RHOA, CCIN, FBXO17, HILPDA, SDHAF3, MALT1, GALNT12, PSPH, NT5E, UBE2H, PYM1, CCDC51, FOXD2, TRIB1, OSTC, DUSP23, COPZ2, BACE1, SLC25A15, PDE5A, BRI3BP,
FDX2, SLC29A2, PRKCH, HNF4G, RIPK2, AP5M1, C2CD4B, PDGFB, GATA5, ARL8B, AK2, E2F5, ZNHIT6, IRAK3, GNG12, PUM2, MAPRE2, FAAH, SEC24A, MELTF, VCAM1, PPP1R3C, TMBIM1, EIF3M, JPT1,
TOP1MT, PAXX, PARM1, PRMT2, JADE1, MITF, COL16A1, TPM4, PNP, SEC24B, SYT11, ST3GAL4, CXCL1, FGFR4, EXOC4, SOCS4, USB1, PLPP4, SAR1A, SULT1C2, TBX3, NUP214, SLFN11, MUTYH, MVB12B,
CDC16, TOP2B, SEMA4D, NACAD, SEMA3C, PAQR7, CNTN1, RUFY3, FAT1, C2orf15, GALNT9, TSPAN18, HMGB2, RFC5, RILPL2, AXIN1, CUL4A, GAPDH, HNRNPAB, MFSD1, RARB, TLN1, FMNL3, CMPK1, ARHGAP21,
EXOSC5, WSB2, SLC3A1, NOTCH2NLA, FAM149A, BCL2L12, AK1, GUSBP2, DYNC2I2, BCCIP, PCBP2, PRAME, HMMR, LMO4, MRPS2, BLZF1, GNPDA1, TXNDC12, SNX14, ATP2B4, MALL, TGM1, IP6K1, SACS, MCM6,
E2F6, DDR2, ANGPTL4, FCGBP, ITCH, MYO10, MINDY3, H4C15, MAFB, TJP3, CTDSPL, HOXC6, ABL1, PLK1, PPIB, PLEK2, CELSR3, POLD1, NR2C2AP, RASL11B, ADARB1, KCTD8, SLIT3, MEG3, RAD51AP1,
LY6S-AS1, RPS27L, MYO5B, DEPDC1B, DVL2, PDGFC, SLC52A2, FSTL3, MARCKS, MYRF, PYCARD, NRP2, GLIPR2, TUBB6, DUSP1, ANKMY1, PABPC4, TPRG1L, TXNDC9, TNFAIP3, PARP9, TRAF3IP2, DTNA, CAMK2A, RBM24,
ATP13A3, SPOUT1, MCM5, DMD, NCKAP5, JUN, RPS28, TMEM205, EED, HSPB2, CRAMP1, CMTM8, SH2D5, TSPYL5, EXOG, ATP5MC1, TIMP3, CUL4B, NPTN, MMAB, ALDH1A2, GLDC, C11orf96, KATNAL1, VANGL2,
PGGHG, GYPC, XRCC3, KIF15, ANKRD34B, NUP155, SCG5, NDN, PSMD10, PHF5A, PDPN, CCNB1IP1, FGF1, TMEM217, STXBP5, PLS3, IGFBP4, ERP29, MCM4, NDRG2, BMP1, AAMDC, SOWAHC, AQP9, MATR3,
PFKFB4, ARHGAP8, ME2, SIRPA, DCPH1, TNFSF14, DNMT3B, PSMB3, STC2, GALNT10, ARF4, ELL2, QSOX2, CALU, RFC4, RALY, MGARP, SCD, SDCBP, PAM16, RUNX1, ELOVL6, ZNF618, UBALD2, RBP1,
ITPKA, HNRNPH2, CHD6, TEAD4, TCFL5, SELENOP, PAQR4, ZNF446, CSDC2, PGK1, HCFC2, CCNYL1, NDC1, PIWIL4, PTGIS, GBP4, POLR2M, THY1, HNRNPDL, FAM114A1, SCARB1, HAND2, JAG1, MAD1L1, MRGPRF,
DAP3, UBA3, VAMP5, SYTL1, TCEAL9, TNFRSF12A, CACNA2D1, DIRAS3, MRTO4, HDGF, BNC1, IMPA2, SP2, ARHGDIG, PPP2R5A, HTR1F, F3, ORC1, GNG2, RSU1, MRPL33, POU4F1, ARMC8, EOGT, CD82,
C14orf93, UQCRFS1, CBLN3, SHMT1, SPATS2, TRO, GNA13, FGF5, AADAC, CXCL8, NUAK2, IFI27, CD44, MTX1, LMNB2, PPP4R4, PTGES3, PANK1, CDKN1B, PSMC3IP, GAS1, SYNE2, TCF4, SLC31A2, COL4A6,
COQ8A, SPOCD1, PLCB1, IFIT1, ADAP2, EMG1, TRAK1, SAPCD2, CUTA, MLLT11, CHST6, SLC16A10, NDUFB11, FANCG, MAP1LC3B, USP36, KCNG3, UCP2, MED14, IRX5, ANXA3, GJC2, SFMBT1, MTERF3, DYNLL2,
NNT, UBA6, TMEM256, STX12, H1-0, RCC1, COQ10A, FBXO2, CARD11, ODAPH, NFATC1, EXOSC1, NELFCD, MTCL2, CPT1C, KRT86, PGD, NCEH1, ERBB3, ERRFI1, USP1, COPS8, STMN1, SUB1, H2AC25,
SEPTIN7, TSPAN5, VARS2, TSHZ2, KLHL8, ATP11B, PCGF1, ATP8B4, CKS1B, RNF220, MTMR6, LARP6, GRTP1, ELOVL5, SGK2, APCDD1L, DAPP1, FGF7, SLC2A3, VGLL3, PLK4, PTPN3, ID3, IGFBP5, CNNM3,
MYLIP, LYPLAL1, IL6ST, MAN1A1, VSIR, DNAJC10, CYP51A1, MANBAL, ARHGAP20, APBB1IP, SHISA2, ARMCX2, CCNG2, DNAJA4, PLSCR3, ISG20, MGST1, BCLAF1, CITED4, RRAS2, TMEM97, OPTN, SLC29A1, POC1A, EIF1,
RAB32, TFAM, SSH2, CCDC34, NCALD, CDH10, TSPAN8, RAET1G, LPCAT3, RACGAP1, TCIM, CCDC85A, CARNS1, CCDC47, CD151, FMOD, CDC25A, GPX8, KIF11, SLC39A4, BCL2L1, DPYSL4, METTL9, MLKL, SERP1,
PEA15, COL5A1, ANAPC1, ESYT3, PLAT, ZFAND6, DIAPH1, PFN1, MMP23B, PKP4, DDX55, TM2D1, KCNQ2, DDX18, NAMPT, ADAM10, MSC, DSTYK, MSRB3, P4HA1, GABARAPL2, DDIT3, ATP6V1E2, CCDC80, CHI3L2,
COX11, SYAP1, ATOSA, RGS10, SLC12A2, CTNNB1, SH3RF2, TSPAN1, PRKAB1, SLC5A6, HELLS, RNASET2, ABCA8, KIFC1, RNASE4, C17orf58, PRRC1, CDCP1, MCEE, GNAI2, ARPC5, ETV4, MATN2, MTA3, SPC25,
RAD51C, TIMM44, PRMT2IP, CENPN, STARD7, SLC1A4, LLPH, CFI, IGIP, GSKIP, NVL, TSPAN13, ARHGAP39, SLC35B1, PAM, DNAJC12, PEBP1, RAD54B, NUP210, GFPT2, MAPK8, YIPF5, IDS, YY1, GADD45A,
MT3, PHKB, C1S, SKIC3, CBX2, N4BP2, CDKAL1, ARFIP1, ARFGEF2, S100A13, GOPC, PDCD2L, NHS, TMED7, CNN2, PIK3C3, EFHD1, MB21D2, ARFGAP1, TRIP13, KAZN, PPP1CA, CKB, PRXL2A, SMC4,
RIPK4, TRIM55, LYPD1, EFEMP2, IDH3B, RAC2, CEP44, PRELID3B, USP38, TIMCC, QSOX1, CBLN2, CSMD2, AMMECR1L, CEP41, CTNNAL1, MECOM, GPC6, ACTBL2, CXCL6, FILIP1L, CRB3, MAP4K5, TRIM9, VPS37A,
STK40, ARL14EP, TMX3, SNRPF, CENPA, SLC3A2, RORA, ECM2, SMAD7, CCND3, SPIRE2, MBOAT2, SPEG, NDP, HSPA14, RAP1GDS1, RBKS, NEMP1, SH2D3A, ZNF404, DKK3, ATP1B3, CTSO, PIMREG, EIF2A,
TRAP1, CKAP5, RHOJ, PDGFRB, TNF, PSD3, DUSP4, TGIF1, SNHG15, TTLL7, IL33, ARRB1, ZC3H12A, TNIK, SLC2A6, GATA6, PCCB, ZNF14, ADA2, PDLIM4, WBP11, TJP1, ALG13, FAP, CD200,
MMEL1, MAP1A, CCNT1, ABI3BP, CD59, SLC12A8, ADAMTS5, USP53, NSF, MCM3, CLTRN, CDH13, KCNH1, KCNT2, DAB2, AFTPH, ADIPOR2, UGT2B11, HINT2, ARID3A, SNTB1, JAZF1, PTGR1, PGAP4, IFFO1,
LIMA1, SLC25A16, CEBPA, SON, MXRA5, CERT1, POP5, PNKD, DRC11, NETO2, BAIAP2L2, HMBS, PUS1, HOXC8, L2HGDH, DDX56, RAB11FIP5, MVD, PALLD, ASB9, CD99, MASTL, TNFRSF9, PECR, POPDC1,
GGTLC2, RRP7A, SLC2A14, PGAM4, EP400, AKAP19, NFIC, PASK, SGK1, EXT2, SYNM, ATP2B1, SLC39A6, STEAP2, SULF1, ATP5MG, SNAP23, NOB1, GULP1, ZNRF3, BGN, CFAP68, RARRES1, MPHOSPH10, SETD1A,
TMEM9, LRRN4, STOM, LHX6, CDKN2B, ORAI1, PLS1, DCTN4, TAF15, NUP50, MTFR2, SNAI2, ZYX, SYNJ2, TCEAL8, SS18, UBA7, SBK1, DCUN1D4, MEDAG, TLCD1, TBC1D8, USP11, LDB2, BAG6,
IFRD2, CCDC81, MANEAL, GSTA4, MBNL2, CSE1L, GPSM2, PHF23, WDR1, MSRB1, IGFBP6, KCTD12, SYT14, RFLNA, TNFSF9, GGA2, LIMK2, DUSP5, BACE2, LAMB1, KCNQ3, LOXL4, C12orf56, ZFPM2, HAS1,
WDR62, BCL6, AGO2, PLAUR, AK4, MCC, KCNJ16, GUK1, SEC14L1, KCNJ2, CYBRD1, SEMA4B, FAM89A, CPM, COG5, UQCRC1, PLPBP, RIPOR1, SUPV3L1, RPUSD1, KLHL13, MORF4L1, TMOD3, PCDH10, LRCH2,
PLEKHA1, VWA1, SLC47A1, FSCN1, HAUS8, YTHDF3, COL6A3, IQGAP1, MCU, CLIC4, ARSB, SARAF, CORO1C, ZNF518A, CS, USP42, CYLD, RXYLT1, BNIP3L, TMTC1, CCL26, SLC25A10, ST6GAL1, SLC25A25, TIMM10,
CELF2, WDR4, TSKU, TUBB2A, MAP3K7CL, ZNF594, MAN2A1, NKD2, THEM6, NME7, HMSD, YES1, PLIN3, CFLAR, BMP2, AGBL5, FBXO38, ARHGAP19, TIMELESS, PIGC, MT1A, NT5C3A, AXL, IL1A, SLCO4A1,
PNRC2, CAT, ACOT9, BRINP1, WNT7A, TSLIG3A, FDCSP, CAMKMT, BHLHE41, TMEM45A, THBS2, SYNPO2L, MCM7, KIF1B, CAPZA1, IL1B, SOD2, CYB5R1, MT2A, HLA-A, LACTB2, GLIS3, MID1IP1, TICRR, SVBP,
LARP4, IL11RA, SNRNP40, TAGLN2, DEFB1, DRC4, EIF5A, IFI6, SLC41A3, TRIM45, SLC61A1, VASN, CDCA8, CAD, CCND2, LMAN1, SRGAP3, RAVER2, PGM2L1, GGH, TSC1, TPBG, C3, TTLL12, TTC31,
IGFL2, SSTR1, TMSB4X, CPE, CLCC1, UAP1, RPL12, HES6, PIP4P1, HIP1R, CTIF, SLC15A3, NET1, ALYREF, CDC42EP1, GJA1, C18orf32, DICER1, MAP1B, TAF4, HGD, CFAP58, CASC3, FANCD2, SAMD9,
ZNF823, CMKLR2, FLRT2, ADSL, CAP2, UST, CMSS1, CENPF, INAVA, ARL6IP5, TYSND1, PAQR6, MYC, HEPH, TENT5C, MCM2, GPRASP2, PDCL3, KRT10-AS1, ILK, TYMS, NUP85, ANTXR1, COX15, RTN1,
RGS20, GRK5, EML1, CPA4, POGK, CDCA5, AS3MT, ACVR1B, CHSY1, CD38, TMEM38B, RECQL4, COXFA4L2, FUT4, LTBR, OCIAD2, UFM1, HIF1A, PKMYT1, GART, LUM, EGLN3, SLC25A29, SEC23A, PDE9A,
RNMT, CCDC138, SESTD1, OARD1, MND1, FBL, NELL2, LAYN, MGME1, IRAK2, FBXL5, CHRAC1, RPS21, PLXDC2, RUVBL2, ACTA2, EPSTI1, SAT1, CASP1, MERTK, DACT1, FAT3, LRPPRC, LSM2, MTCL1,
RCAN2, TTC13, ACACA, BNC2, SCG2, KHSRP, ASCC3, MPP2, PHKA2, HOXB7, DCN, CCDC12, PPP3CA, L3MBTL2, GSDME, SSPN, WASHC3, TPRN, IFI44, ZIC2, ID4, MYCT1, ITGB1, PLOD2, PLEKHB2,
BTN3A3, MN1, GALNT1, KLK11, RRAS, EDIL3, VGF, CCDC90B, ZBED5, LARP1B, GPR37, PMP22, LOXL1, UBE2C, LBR, POR, RNASEH2A, S100A10, MEIS3P1, SLITRK4, ALDH3A2, RPL37A, SIVA1, E2F2, MISP,
PYCR1, MPZL2, TMX4, PTGES, ATP2C1, MBNL1, OSR1, RND3, WDR11, PGBD5, STRN4, FGF18, TMEM165, TMEM98, UGT2B17, ANXA2P1, CDCA7, USP54, TWF1, NUCB2, HSPA1B, MX1, SDC1, ABTB3, TMEM139,
BLM, ZCCHC3, SRD5A1, IL17RB, RRP1B, DENND5B, TPX2, FKBP1A, NPM3, TMEM47, DYNLT2B, RHPN2, GPX3, MRPS9, NEK8, SDHAF1, PHOSPHO2, MGP, SLC22A17, FBLN2, CYP2C18, DBNDD1, MPHOSPH9, TMEM263, POSTN,
LPCAT2, CHAF1B, ZNF626, RTKN, NAT10, ANXA8L1, FOXC1, B4GALT1, PSAT1, KAT14, NPRL3, MRPS12, SIGIRR, NIPAL3, PKD1L1-AS1, BEX1, BZW1, EVI5, CFB, WSB1, SFXN4, TIMP1, TRAF5, AOX1, CEP170,
RCE1, DGAT1, DEXI, NDUFAF2, NFASC, CDH11, NKX3-2, TMEM167A, SRPX2, ZMAT3, EIF4E3, ESPNL, RTTN, MEIS2, PSMB8, ZNF443, ONECUT2, SH3RF1, FSTL1, MGAT2, CD7, CLN3, RAB6A, EXO1, CHTF18,
ST6GALNAC3, RAPH1, OIP5, FOLR1, FBXO30, WDR26, IVNS1ABP, DAW1, RAB2A, TBC1D9, ANOS1, CWC25, RPS6KA1, YWHAG, ABHD3, HACD4, GNG10, FMC1, SIK1, ANXA10, YOD1, PAPPA, SLC20A2, L3HYPDH, PHF11,
FAM107B, ADAM9, FGF2, TAFA3, FBXO46, PIM3, ST6GALNAC5, ENAH, MRPS24, VTCN1, S100A4, KCNMA1, ATL2, LRP10, ENTR1, GSTO1, TSC22D1, NUP37, MACROH2A1, PTK6, EIPR1, MTIF2, ADAM19, GASK1B, C15orf61,
ECH1, HS3ST1, BCL2, NEK2, TOP3B, MYEOV, SMARCA2, RNF115, CCL7, SEL1L3, EBAG9, ACD, C5AR1, LAD1, WARS1, XPR1, MXRA7, ACTR3, ZNF280B, TGFBR3, HOXA5, COPS2, FBXO32, STIL, KIF2C,
CPT1A, SNRPN, RGL1, CD164, HCN3, MYADM, F12, SEPTIN4, EFR3B, TPM1, TACC2, TMPO, ATXN1, CSNK1A1, MMP7, PRCC, CORO2B, SNRPB, NAV1, ZCCHC14, CNIH3, AFG3L2, KIF13B, SERINC1, SLC45A4,
CDT1, VPS13A, EIF4E, SLC7A5, MAP7D1, BIRC5, HAS2, THOC5, TMEM267, AHCTF1, NIPSNAP1, LHFPL2, ALKBH7, WNK4, DSTN, PTX3, MYO1D, DNAJB6, DGCR5, SH3KBP1, MLLT6, CLTC, SCAMP1, SLBP, GCHFR,
NBPF10, STRBP, LEPROTL1, ZNF827, GPI, LIPT1, ABLIM1, DCBLD1, CENPM, NT5C3B, VEGFC, HLA-G, GRAMD4, TYMSOS, ALOX5AP, JCHAIN, DLL3, EDNRA, GSN, NDRG4, CLMP, KLHL23, LITAF, AGPAT5, PRKCI,
TRAM2, ASRGL1, SMARCA1, CDH1, UBE4A, MEX3C, AIDA, PAX8, ANKRD16, PLA2G7, KAT6A, COL8A1, PPP1R35, FGFR3, ANGPT1, ACOT13, STAG3L4, ERCC3, REEP2, NCAPD3, COL1A2, SPSB2, LRRC45, EPHA4, NRSN2,
BCAT1, PKN3, SUMF2, VAV3, FRAT2, CHD5, RHBDL1, PDGFD, FLVCR1, CDKN2AIP, ECE2, RAB8B, CBX4, NLRP2, HMGB3, GTF2IRD1, LYAR, COQ5, RNF128, NTNG1, REPS2, PRIM1, GPATCH4, AHR, NPR2,
P4HA2, HNRNPC, GOLGB1, CYFIP2, ASTN1, DSC3, PTGS1, GUSB, NUBP1, SOCS5, PQBP1, PRNP, AKAP7, CNTNAP1, ITGB1BP1, SLC22A4, RBM4B, LPAR5, PTPN6, CDK5RAP3, DNAJB4, TCEAL2, TLL1, ERGIC2, ALPK2,
DST, SP3, MAP3K8, ABL2, RAP1B, NBL1, AVPI1, PDE4DIP, GDA, SH2D4A, CAPN2, GAS7, MRPS30, SGCB, ENC1, NT5DC3, RRAD, MAP7, LAMTOR1, ARL4A, NUP62CL, NTHL1, ME1, FASN, CMTM6,
COL11A1, CCDC59, COMTD1, GRB7, HAUS4, PA2G4, TMEM39B, SP110, ALDH1B1, DCPS, TNC, ADI1, WNT5A, KLHL29, SEH1L, IMPDH2, RMI1, ARPC1B, EEF1E1, SLC22A2, SNRPA, C12orf75, FADS1, ARID3B, THOC6,
GALE, ROBO3, ARMH3, RPS6KA3, DLX5, AUNIP, PLIN2, LGR4, APOOL, BOLA2, NPPB, MGAT4A, LTBP3, CAMSAP2, NSUN5, ENPP5, CLIP3, TMEM69, RIN2, MXRA8, TPR, MYLK, CRIM1, XIST, FAM162A,
CMTM7, UBE2L6, UPP1, PAGR1, SKAP2, UNC5B, PRKDC, DDIT4L, ANKRD39, ALDH5A1, SEPTIN11, MINPP1, AATF, LRRC28, S100A16, JAM3, BIK, MICU1, MR1, OTX1, SMYD3, DNAAF5, EIF1AX, MRGBP, CDC25B,
UFSP2, BEND3, ZFP3, MFAP4, WDR20, ZFAND1, FAM153B, ALDH1A3, P2RX4, SPTSSA, IMPDH1, CHST1, HIC2, USP8, MRPS15, CCDC97, RAD9A, WT1, BCDIN3D, CLUH, HNF1B, FN1, NTN1, GJB2, KIAA0513,
KCTD13, TLE1, POLQ, GFOD1, C10orf67, TOMM40, KIF12, NAALADL1, KLHL7, ANKRD20A1, CD9, APPL2, RIMKLB, SH3D19, HSPB8, MAFA, DAPK3, SP100, XRCC1, DEGS1, HEG1, MAOA, SPOCK1, FZD9, RSRP1,
MAGED2, PCLAF, PPP1R3B, RPS15A, STX8, HSD17B6, HROB, ACY1, ADD3, PAPSS2, UTP3, DIAPH3, LAPTM4B, DOCK5, ICAM2, UNC5A, DPYSL3, PI4KAP2, RECK, ANKRD37, UPK1B, DTWD1, ECI1, IGFLR1, PDLIM3,
KLHL4, IL32, BCHE, RRP9, FAM163A, TMC6, RNFT2, MYL9, SLC25A20, TMEM132A, ATMIN, ANXA2, ABHD11, DNA2, TXNL1, LXN, TEX19, CD14, TKT, PTPDC1, ARG2, MYOF, NPY, NEO1, CCL2,
KREMEN2, CDH8, TGFB2, ACVR2A, CP, TGFBI, ACTL6A, SLC2A8, CALD1, NOXA1, HES4, STMN2, COL5A2, EBPL, PRC1, COG2, CSPG5, TOGARAM1, NFE2L3, KCTD20, TIPARP, POLR2J3, SNORD31, SFTPD, ZNF439,
MRPL11, HSD3B1, SLC22A3, EIF2D, FOXM1, C8orf34, ITM2A, BIRC3, CYP4F11, HK2, PKIA, CSRP1, MLXIPL, PNPLA8, CA9, ZFP36L2, TNFRSF10D, BKGD, CENPE, RRS1, TRIM22, MKNK2, VPS36, CNN1, TSHZ3,
SAC3D1, PLD6, CAPN5, ARMCX1, ALKBH2, MTMR12, CNOT3, FAM117B, DHRS3, RGS14, IMP4, PLCG1, CTH, ST3GAL1, CNPY4, TNS1, NOVA1, ERGIC1, C6orf141, MDFIC, ZNF175, PLA2G4C, PXMP2, BCYRN1, CALHM5,
CNNM4, SPP1, NNAT, NMB, FBXL6, CDH2, GPAT3, NAV3, BTBD1, TLCD5, NEFH, MAD2L2, PAXBP1, HLA-B, PIEZO2, TBX18, UBLCP1, FSAF1, PRICKLE2, EFEMP1, SMCO4, SMPD1, AHCY, SERPINB1, SH3PXD2A,
CHD7, FBXL16, TMEM14B, ADIRF, WDR91, DFFA, TMEM132D, PLAGL2, CD74, SACK1D, OXA1L, IRF9, SELENOW, ATOSB, MED30, ACTN1, DRC10, SYNC, ADCK2, LRG1, NXT1, FOXRED1, SERP2, USP49, CENPO,
SETDB1, ODF2L, FBXL2, MRRF, PCNX3, PNMA3, LETMD1, TUSC3, LACC1, ECI2, SEC31A, ILF2, TUT4, TBC1D2B, PEMT, NPAS1, SUSD4, GSTM2, FGFR1, NSMCE2, ZMYND19, RNASEL, PPM1B, TESMIN, TBC1D8B,
MELK, FRMD6, MAP4K4, LAMC2, PRKCE, BDKRB1, ATL1, MAP1LC3A, TRAPPC9, NTM, ATP6V1B1, MVK, SLC6A6, RGS7, RGMB, MACROD1, JKAMP, UCHL1, DYRK2, GLT8D2, VNN1, SERPINB6, NR2F1, PRDM8, MSANTD3,
ITGA5, RTN4, HSD11B1, WNT4, ABRACL, CYP27B1, AUTS2, TROAP, VKORC1, KHDRBS3, NOPCHAP1, RGS5, CHRNA5, TRIM7, NBN, PCK2, POTEM, NFIX, TXNRD1, BRIX1, FAM167A, TAGLN, MCM10

Study: PMID:20081105
Link: http://genesigdb.org/genesigdb/signaturedetail.jsp?signatureId=20081105-ST-2
